Organism: Homo sapiens
Source: Human Phenotype Ontology gene annotations

Genes with this phenotype in their diseases (4):
- CDKN1B (cyclin dependent kinase inhibitor 1B): Multiple endocrine neoplasia type 1 (ORPHA:652, frequent)
- CDKN2B (cyclin dependent kinase inhibitor 2B): Multiple endocrine neoplasia type 1 (ORPHA:652, frequent)
- MEN1 (menin 1): Multiple endocrine neoplasia type 1 (ORPHA:652, frequent)
- GNAS (GNAS complex locus): McCune-Albright syndrome (ORPHA:562, very frequent); McCune-Albright syndrome (OMIM:174800, 11/11)

Phenotype: Large cafe-au-lait macules with irregular margins
Large hypermelanotic macules with jagged borders.
Identifier: HP:0005605
Parent terms: is a Hypermelanotic macule
